Organism: Homo sapiens
Source: DisGeNET, all sources
Class: Finding

Score 0.1 to 0.3 (6):
PRPS1, CNTNAP1, ZNHIT3, RAB3GAP2, COQ2, PDSS2

Disease: Undetectable visual evoked potentials
UMLS: C1850069
